Disease: cutaneous mastocytosis
Species: Homo sapiens
Database: Rat Genome Database disease ontology annotations
Description: Skin lesions due to abnormal infiltration of MAST CELLS. Cutaneous mastocytosis is confined to the skin without the involvement of other tissues or organs, and is mostly found in children. The three major variants are: URTICARIA PIGMENTOSA; diffuse cutaneous mastocytosis; and SOLITARY MASTOCYTOMA OF SKIN.
Identifier: DOID:3663
Synonyms: bullous mastocytoses; bullous mastocytosis; CM; Cutaneous Mastocytoses; skin mastocytoses; skin mastocytosis
Parent terms: is a mastocytosis
Child terms with annotated genes: urticaria pigmentosa (1); diffuse cutaneous mastocytosis (1)
Evidence codes: IAGP association of genotype and phenotype; ISO sequence orthology

Genes annotated directly (2):
- KITLG (KIT ligand): ISO from CTD PMID:20559008
- KIT (KIT proto-oncogene, receptor tyrosine kinase): IAGP from ClinVar; IAGP from ClinVar PMID:10554798; IAGP from ClinVar PMID:11208730; 6 more
